# organic hydroxy compound transport (GO:0015850)

Organism: Saccharomyces cerevisiae
Source: YeastEnrichr library GO Biological Process 2018
Set type: genes annotated to a Gene Ontology biological process

Genes (19):
DAN1, DMO1, FPS1, HES1, HNM1, HOL1, KES1, MTM1, OAC1, OSH2, OSH3, OSH6, OSH7, PDR11, PRY1, PRY2, PRY3, SWH1, YBT1
